Organism: Homo sapiens
Source: Harmonizome dataset GO Cellular Component Annotations 2015
Set type: cellular component

Genes (47):
COXFA4 MT-ND1 MT-ND2 MT-ND3 MT-ND4 MT-ND4L MT-ND5 NDUFA1 NDUFA10 NDUFA11 NDUFA12 NDUFA13 NDUFA2 NDUFA3 NDUFA5 NDUFA6 NDUFA7 NDUFA8 NDUFA9 NDUFAB1 NDUFAF1 NDUFB1 NDUFB10 NDUFB11 NDUFB2
NDUFB3 NDUFB4 NDUFB5 NDUFB6 NDUFB7 NDUFB8 NDUFB9 NDUFC1 NDUFC2 NDUFS1 NDUFS2 NDUFS3 NDUFS4 NDUFS5 NDUFS6 NDUFS7 NDUFS8 NDUFV1 NDUFV2 NDUFV3 PARK7 SNCA

Gene list: respiratory chain complex i
Respiratory chain complex I is an enzyme of the respiratory chain. It consists of several polypeptide chains and is L-shaped, with a horizontal arm lying in the membrane and a vertical arm that projects into the matrix. The electrons of NADH enter the chain at this complex. (Gene Ontology, GO_0045271)
Link: http://amigo.geneontology.org/amigo/term/GO:0045271
